cytoplasmic
Homo sapiens, Harmonizome dataset GeneRIF Biological Term Annotations

Set type: biological term
Association: gene-biological term associations from literature-supported statements describing functions of genes
Measurement: association by literature curation

Genes (1060):
AARS1, ABCA1, ABCB1, ABCC1, ABCC2, ABCC3, ABL1, ACE, ACP1, ACTB, ACTG1, ACTN2, ACTN3, ACTN4, ACTR2, ACTR3, ACVR1, ADAM15, ADAM17, ADAM19, ADAM9, ADAR, ADCY7, ADK, ADORA2A,
ADRB1, ADRB2, AFP, AGER, AGO2, AGTR1, AHR, AIM2, AKAP9, AKT1, ALCAM, ALDH1A1, ALDH1B1, ALDH2, ALK, ALOX15, AMPD3, ANK1, ANK2, ANKRD1, ANKRD26, ANKRD30A, ANLN, ANO1, ANTXR2,
AP2M1, APC, APEX1, APOBEC3A, APOBEC3C, APOBEC3G, APOE, APP, AR, AREG, ARHGEF28, ARRB2, ARX, ASAP1, ATF2, ATF6, ATF7, ATL1, ATM, ATP1B1, ATP5F1B, ATP7A, ATP7B, ATR, ATXN2,
ATXN7, AURKA, AURKB, AZI2, BAALC, BACE1, BAD, BAG1, BANK1, BARD1, BAX, BBC3, BCAM, BCAP31, BCL2, BCR, BCYRN1, BECN1, BEST4, BHLHE40, BICD2, BIRC2, BIRC3, BIRC5, BMI1,
BMP2, BRAF, BRAP, BRCA1, BST2, BTBD1, BTBD2, BTNL2, C1QBP, C9orf72, CACNA1A, CACNA1C, CACNA1F, CADM1, CALCR, CALM1, CALU, CAMK2G, CAPN1, CARM1, CASC3, CASP3, CASP8, CASQ1, CAV1,
CBX4, CCAR2, CCL2, CCL7, CCN2, CCN3, CCNA2, CCNB1, CCNB2, CCND1, CCNE1, CCR2, CCR5, CD19, CD1D, CD209, CD24, CD247, CD28, CD2AP, CD34, CD36, CD38, CD3D, CD3E,
CD3G, CD4, CD40, CD40LG, CD44, CD46, CD5, CD59, CD6, CD74, CD79A, CD81, CD84, CD86, CD99, CDC42, CDC6, CDH1, CDH2, CDH5, CDK1, CDK2, CDK4, CDKN1A, CDKN1B,
CDKN2A, CDX2, CEACAM1, CEBPA, CFLAR, CFTR, CGN, CHEK1, CHMP1A, CHP1, CHRM2, CHRM3, CHRNA4, CHRNB2, CHST14, CHUK, CIAO2B, CIB1, CIDEB, CISD1, CITED4, CLASP2, CLCN1, CLCN5, CLCNKA,
CLCNKB, CLDN1, CLEC7A, CLIC2, CLIP1, CLN3, CLN6, CLTC, CLU, COPS5, COQ7, CORIN, CPEB1, CPEB4, CPSF6, CRB1, CRB2, CRB3, CREBBP, CRKL, CRLF2, CRP, CRTC2, CRYAB, CSE1L,
CSMD1, CSMD2, CSMD3, CSNK1E, CSPG5, CTLA4, CTNNB1, CTNNBIP1, CTNND1, CTSZ, CUL7, CUL9, CX3CL1, CXCL12, CXCL8, CXCR4, CYBB, CYFIP2, CYP2E1, DACT1, DAG1, DCAF1, DCP2, DCTN1, DEAF1,
DEF6, DGKD, DHRS2, DHX32, DIABLO, DIAPH1, DICER1, DISC1, DKC1, DLC1, DLG1, DLG4, DLK1, DNAAF1, DNAJB2, DNAJB6, DNAJC3, DNAJC7, DNAL4, DNM1, DNM3, DPP9, DPYSL2, DRD1, DRD2,
DRD5, DROSHA, DSG1, DSG2, DSTYK, DUSP6, DYNC1H1, DYNLL1, DYNLT1, DYRK1A, DYSF, E2F1, EFNA1, EFNA4, EFNB1, EFNB2, EGF, EGFR, EGLN1, EIF2AK4, EIF3E, EIF3G, EIF4EBP1, EIF5A, ELAVL1,
ENG, ENTREP3, EP300, EPAS1, EPB42, EPCAM, EPHA2, EPHX2, EPM2A, EPOR, ERBB2, ERBB3, ERBB4, ERN1, ERVW-1, ESR1, ESR2, EZR, F2, F2R, F2RL3, F3, F7, F9, FABP3,
FABP5, FADD, FAF1, FANCA, FANCC, FARS2, FAS, FASLG, FASN, FAT1, FBLIM1, FBXO32, FCAMR, FCAR, FCGR2A, FCGR2C, FCGR3A, FCGR3B, FCGRT, FERMT1, FERMT2, FERMT3, FGFR3, FGFR4, FHL1,
FIG4, FKBP8, FLNA, FLNB, FMR1, FOLR1, FOS, FOSL1, FOXL2, FOXM1, FOXO1, FOXO3, FOXO4, FOXP1, FOXP3, FPR1, FPR2, FUS, FXYD1, GABRA1, GABRR1, GCSAM, GFAP, GJA1, GJA3,
GJA5, GJA8, GJB1, GJB2, GJC1, GJC3, GLI3, GLRB, GMPS, GNAI1, GNB5, GOLGA2, GOT1L1, GP1BA, GP1BB, GP6, GP9, GPER1, GPHN, GPRASP1, GPX8, GRB2, GRN, GSK3B, GSN,
H2AX, H6PD, HAVCR1, HBEGF, HBZ, HCK, HDAC1, HDAC2, HDAC3, HDAC4, HDAC6, HDAC7, HEPACAM, HGS, HIF1A, HIPK1, HIPK2, HK1, HLA-A, HLA-B, HLA-C, HLA-DRA, HLA-DRB1, HLA-F, HLA-G,
HMGB1, HNRNPA1, HNRNPA2B1, HNRNPC, HNRNPD, HNRNPK, HOOK1, HOOK3, HOXB13, HOXB5, HOXB8, HRAS, HSD17B3, HSPA1A, HSPA4, HSPA5, HSPA9, HSPD1, HTATIP2, HTR3A, HTR3B, HTT, ICAM1, ID2, IDH1,
IFI35, IFIH1, IFNA1, IFNAR1, IFNAR2, IFNB1, IFNGR2, IFNL3, IGF1, IGF2, IGF2BP1, IGF2BP3, IGFBP3, IHH, IKBKB, IL10, IL13RA2, IL19, IL1B, IL1RAP, IL2RA, IL3RA, IL4, IL4R, IL6ST,
ILKAP, INA, ING1, IPO5, IPO8, IRF3, IRF9, IRS1, ITGA1, ITGA2B, ITGA4, ITGA5, ITGA9, ITGAL, ITGAM, ITGB1, ITGB1BP1, ITGB2, ITGB3, ITGB4, ITGB5, ITGB6, ITGB7, ITK, ITPKB,
ITPR3, IYD, JADE1, JAG1, JAK2, JMY, JUN, KARS1, KAT2B, KAT5, KAT7, KCND2, KCNE1, KCNH2, KCNH3, KCNIP1, KCNIP2, KCNJ1, KCNJ2, KCNK1, KCNK12, KCNK18, KCNK2, KCNK3, KCNK4,
KCNK9, KCNMA1, KCNQ1, KCNQ3, KDR, KEAP1, KEL, KHDRBS1, KHSRP, KIF1A, KIF2A, KIF5B, KIR2DL4, KIR2DL5A, KISS1, KISS1R, KIT, KITLG, KLF10, KLF4, KLF6, KLK1, KLKB1, KPNA2, KRAS,
KRIT1, KRT18, KRT19, KRT23, KRT8, LAG3, LAMA5, LAMC2, LCK, LCP2, LGALS3, LILRB5, LIMK1, LINGO1, LLGL1, LMAN1, LMNA, LOC643387, LRIG1, LRIG2, LRP1, LRP12, LRP5, LRP6, LRRK2,
LSM1, LSM14A, LSM2, LSM3, LSM4, LSM5, LSM6, LSM7, LSM8, LTB4R, LY75, MAGEA3, MALAT1, MAP1LC3A, MAP1LC3B, MAP2K7, MAP3K5, MAP3K7, MAPK1, MAPK12, MAPK14, MAPK3, MAPK8, MAPKAPK5, MAPRE1,
MAPT, MARCHF1, MATR3, MAVS, MCC, MDM2, MEIS1, MEP1B, MET, MICA, MIEF1, MIF4GD, MIR122, MKI67, MKNK1, MLANA, MLX, MLXIP, MME, MMP1, MMP10, MMP13, MMP14, MMP9, MMS19,
MOS, MOV10, MPL, MPO, MPZ, MRC1, MRTFA, MS4A1, MS4A2, MSI1, MSR1, MSRA, MST1R, MSX2, MT3, MTDH, MTF1, MTOR, MUC1, MUC13, MUC2, MX1, MYC, MYH9, MYO10,
MYOM2, NAA10, NBR1, NCF1, NCF1C, NCK1, NCOR1, NCR2, NDE1, NDEL1, NEDD4, NEK2, NF1, NFATC1, NFATC2, NFATC4, NFE2L2, NFKB1, NFKB2, NFKBIA, NFX1, NFYB, NGFR, NHERF1, NLRP3,
NME1, NME2, NMI, NOD1, NOL3, NOS1, NOS3, NOTCH1, NOTCH2, NOTCH3, NOX4, NPM1, NR1I2, NR1I3, NR2C2, NR3C1, NR4A1, NR4A2, NR5A1, NRAS, NRG1, NRP1, NTRK1, NUCB2, NUCLEOLIN,
NUDT16, NUP107, NUPR1, OCLN, OLR1, OPRD1, OPTN, ORAI1, OSBPL1A, PABPC1, PABPC4, PABPC5, PABPN1, PADI2, PADI3, PAFAH1B1, PALLD, PAN2, PAN3, PARD3, PARK7, PARN, PARP1, PAWR, PCNA,
PCSK9, PDE12, PDGFRB, PDIA3, PDPK1, PDPN, PDX1, PEA15, PEBP1, PECAM1, PFDN6, PGR, PIK3CB, PIK3CG, PIK3R2, PIM1, PIN1, PITPNC1, PKD2, PKM, PKP1, PKP3, PLA2G4A, PLA2G4E, PLAU,
PLAUR, PLCB1, PLCZ1, PLEC, PLEKHA7, PLN, PLSCR1, PLXNB1, PML, PODXL, POLDIP2, POU3F4, POU5F1, PPA1, PPARD, PPARG, PPARGC1A, PPP1R1B, PPP2R2B, PPP3CA, PPP3CB, PPP3CC, PPP3R1, PRDX1, PRDX2,
PRKACA, PRKCA, PRKCD, PRKCE, PRKCG, PRKCI, PRKCQ, PRKCZ, PRKD2, PRKDC, PRKN, PRLR, PRMT1, PRNP, PRORSD1P, PRTN3, PSEN1, PSMA7, PSMB10, PSMD9, PSMG1, PSTPIP1, PTBP1, PTCRA, PTEN,
PTGIR, PTGS2, PTH1R, PTK2, PTK6, PTPN11, PTPN14, PTPN22, PTPN6, PTPRC, PTTG1, PVR, PXN, RAB10, RAB11FIP3, RAB21, RAB34, RAB5A, RAC1, RAD21, RAD51, RAI14, RALBP1, RAN, RANBP2,
RAPGEF3, RARA, RARS1, RB1, RBCK1, RBPJ, REL, RELA, RGS7, RGS7BP, RHBDF1, RHO, RHOA, RIGI, RIOK1, RIOK3, RNF216, RNF8, RNGTT, RPLP1, RPLP2, RPS6KA1, RPS6KA2, RPS6KA5, RPS6KB1,
RUNX1, RUNX3, RXRA, RYR1, RYR2, S100A1, S100A3, S100A4, S100B, S100P, SALL4, SAMHD1, SAT1, SCNN1G, SDC2, SDC4, SDCBP, SDHB, SELL, SELP, SELPLG, SEMA4D, SEPTIN4, SERPINB5, SET,
SETX, SFN, SFPQ, SH3D19, SH3KBP1, SHC1, SHC3, SHMT1, SHMT2, SIRT1, SIRT2, SKP2, SLC10A1, SLC13A3, SLC25A5, SLC26A3, SLC2A1, SLC2A2, SLC41A1, SLC48A1, SLC4A1, SLC4A4, SLC6A1, SLC6A4, SLC6A9,
SLC9A1, SLU7, SMAD2, SMAD3, SMAD4, SMARCB1, SMC1A, SMN1, SNAI2, SNCA, SNCAIP, SNX17, SOAT1, SOCS3, SOD2, SORCS1, SORL1, SORT1, SOX9, SPAG1, SPN, SQSTM1, SRC, SRSF1, SS18,
STAR, STARD3, STARD3NL, STAT1, STAT2, STAT3, STAT4, STAT5A, STAT6, STAU1, STING1, STMN1, SYK, SYN1, SYNE1, SYNE2, TADA3, TAF15, TAF5L, TARDBP, TASP1, TBC1D4, TBK1, TBXA2R, TCP1,
TDP1, TDRD3, TEC, TENT2, TERF2, TERF2IP, TERT, TFR2, TGFB1, TGFBR1, TGFBR2, TGM2, TGM3, THBD, THBS1, THOC5, TIAL1, TIGIT, TIMD4, TJP1, TKFC, TLN1, TLR1, TLR3, TLR4,
TLR9, TMBIM6, TNF, TNFAIP8, TNFRSF10B, TNFRSF12A, TNFRSF13C, TNFRSF18, TNFRSF1A, TNFRSF8, TNFSF13B, TNPO1, TNPO2, TNPO3, TNRC6A, TOP2A, TP53, TP63, TP73, TRAF2, TRAF3, TRAF6, TRHR, TRIM16, TRIM21,
TRIM5, TRIM62, TRMT61B, TRPA1, TRPC1, TSC2, TTR, TXN, TXNRD1, TYMP, TYMS, UBE2D1, UBE2E1, UBXN6, UNC13A, USP36, USP4, UXS1, VCP, VDR, VEGFA, VEGFC, VHL, VIM, VPS4A,
VSX2, VWF, WAS, WDR72, WDR77, WNT1, WNT2, WNT3, WNT3A, WNT5A, WT1, WWOX, WWP1, XBP1, XIAP, XK, XPO1, XPO5, XRN1, XRN2, YAP1, YARS2, YBX1, YWHAB, YWHAE,
YWHAQ, YWHAZ, ZAP70, ZBP1, ZBTB16, ZBTB33, ZEB1, ZFP36, ZIC3, ZNF268
